Organism: Homo sapiens
Source: Enrichr library Transcription Factor PPIs
Set type: proteins that physically interact with the named protein or belong to its complex

Genes (84):
MED19 MTA3 MED29 SMARCA5 POLR2C MED26 MED25 POLR2A MED23 HCFC1 MED14 TFCP2 SMARCD1 HDAC2 ESRRA WIZ RBBP4 GATAD2A MTA2 TAF10 SALL1 PRKN DPF2 RBBP5 RAD21
NCOA3 MED18 HDAC1 UBP1 ASH2L MED4 FKBP15 MED27 MED17 WDR5 NANOG CHD4 DMAP1 JMJD1C RNF2 SMARCC1 POU5F1 MED15 CCNC MED16 POLR2G MED7 MED24 MED6 L3MBTL2
NRIP1 RIF1 ACP6 MED13 GATAD2B UBC NR0B1 MTA1 SMARCA4 ARID1A EP400 SALL4 PBRM1 ING3 TFCP2L1 MED8 MED30 NCOA2 TBP TAF6 MED1 SP1 MED13L BRD8 CDK1
MED12 POLR2B YEATS4 ZBTB9 OGT TRRAP CDK8 TAF9 MBD3

Gene list: ESRRB
